Organism: Homo sapiens
Source: miEAA, miRPathDB GO Biological process mature

microRNAs (70):
- hsa-miR-1255b-5p
- hsa-miR-21-5p
- hsa-miR-96-5p
- hsa-miR-1255a
- hsa-miR-16-2-3p
- hsa-miR-9-3p
- hsa-miR-133b
- hsa-miR-1-3p
- hsa-miR-138-5p
- hsa-miR-218-5p
- hsa-miR-196b-5p
- hsa-miR-200c-3p
- hsa-miR-324-3p
- hsa-miR-376c-3p
- hsa-miR-15b-5p
- hsa-miR-125a-5p
- hsa-miR-656-3p
- hsa-miR-491-5p
- hsa-miR-31-5p
- hsa-miR-195-5p
- hsa-miR-9-5p
- hsa-miR-378a-3p
- hsa-miR-1301-3p
- hsa-miR-133a-3p
- hsa-miR-184
- hsa-miR-29a-3p
- hsa-miR-495-3p
- hsa-miR-199a-5p
- hsa-miR-193b-3p
- hsa-miR-195-3p
- hsa-miR-6826-5p
- hsa-miR-200c-5p
- hsa-miR-16-5p
- hsa-miR-143-3p
- hsa-miR-185-5p
- hsa-miR-1471
- hsa-miR-126-3p
- hsa-miR-181a-5p
- hsa-miR-877-3p
- hsa-miR-27a-3p
- hsa-miR-146a-5p
- hsa-miR-125b-5p
- hsa-miR-625-3p
- hsa-miR-497-5p
- hsa-miR-214-3p
- hsa-miR-155-3p
- hsa-miR-186-5p
- hsa-miR-221-3p
- hsa-miR-203a-3p
- hsa-miR-22-3p
- hsa-miR-210-3p
- hsa-miR-484
- hsa-miR-200a-3p
- hsa-miR-205-5p
- hsa-miR-615-3p
- hsa-miR-155-5p
- hsa-miR-103a-3p
- hsa-miR-193a-3p
- hsa-miR-451a
- hsa-miR-574-3p
- hsa-miR-223-3p
- hsa-miR-6824-5p
- hsa-let-7a-5p
- hsa-miR-200b-3p
- hsa-miR-15a-5p
- hsa-miR-34a-5p
- hsa-miR-135a-5p
- hsa-miR-128-3p
- hsa-miR-550a-3p
- hsa-miR-30a-5p

microRNA set: regulation of cellular protein localization
